# dolichyl diphosphate biosynthetic process

Organism: Homo sapiens
Source: miEAA, miRPathDB GO Biological process mature

microRNAs (1):
- hsa-miR-100-5p
